# enoyl-[acyl-carrier-protein] reductase (NADPH) activity

Organism: Drosophila melanogaster
Source: Gene Ontology annotations
Aspect: molecular function
Evidence codes: IEA electronic annotation; ISS sequence or structural similarity

Catalysis of the reaction: a 2,3-saturated acyl-[ACP] + NADP+ = a (2E)-enoyl-[ACP] + H+ + NADPH.

Genes annotated directly (4):
- CG16935 (uncharacterized protein): enables, IEA; ISS
- FASN1 (Fatty acid synthase 1): enables, IEA
- FASN2 (Fatty acid synthase 2): enables, IEA
- FASN3 (Fatty acid synthase 3): enables, IEA

Identifier: GO:0141148
Parent terms: is a enoyl-[acyl-carrier-protein] reductase [NAD(P)H] activity
